Organism: Candida parapsilosis CDC317
Source: Gene Ontology annotations
Aspect: molecular function
Evidence codes: IEA electronic annotation

Genes annotated directly (2):
- CPAR2_808760 (signal recognition particle subunit): enables, IEA
- CPAR2_601980 (signal recognition particle subunit): enables, IEA

GO term: 7S RNA binding
Binding to a 7S RNA, the RNA component of the signal recognition particle (SRP).
Identifier: GO:0008312
Parent terms: is a RNA binding
